abolished protein localization to medial cortex
Schizosaccharomyces pombe, PomBase single-locus phenotype annotations

A cell phenotype in which the localization of a protein to the medial cortex is abolished.

Identifier: FYPO:0001371
Synonyms: protein localisation to medial cortex abolished; protein localization to medial cortex abolished; protein localization to medial ring abolished
Parent terms: is a abnormal protein localization to medial cortex; is a abolished protein localization
Child terms with annotated genes: abolished protein localization to medial cortex during vegetative growth (24)

Genes whose perturbation gives this phenotype (4):
- blt1 (ubiquitin domain-like protein Blt1): blt1delta (deletion, microscopy) PMID:23349808
- cdr2 (serine/threonine protein kinase Cdr2): cdr2delta (deletion, microscopy) PMID:23349808
- gef2 (RhoGEF Gef2): gef2delta (deletion, microscopy) PMID:23349808
- nod1 (protein Nod1): nod1delta (deletion, microscopy) PMID:23349808

Further genes annotated to more specific terms (23):
rho4 spn1 cdc4 sid4 spo20 mid1 cdc15 sid1 cdc7 rho1 plo1 cdc3 mid2 mto2 myo2 cdc14 gef3 spn4 spg1 sid2 cdc11 nda3 cdc8
